# PMC12486367-Supplementary_Data2.pdf-383-MAFB_MAFB

Organism: Homo sapiens
Source: Harmonizome dataset Rummagene Transcription Factor Associations 2026
Set type: transcription factor
Association: gene-transcription factor associations from automated text-mining of biomedical literature
Measurement: association by text-mining

Genes (60):
- FAM184B (family with sequence similarity 184 member B)
- TNFAIP1 (TNF alpha induced protein 1)
- SEC13 (SEC13 homolog, nuclear pore and COPII component)
- PFDN5 (prefoldin subunit 5)
- UNC13B (unc-13 homolog B)
- NT5DC1 (5'-nucleotidase domain containing 1)
- NRP1 (neuropilin 1)
- LRRC31 (leucine rich repeat containing 31)
- TFB1M (transcription factor B1, mitochondrial)
- R3HDM2 (R3H domain containing 2)
- C5 (complement C5)
- XRCC5 (X-ray repair cross complementing 5)
- KLHL15 (kelch like family member 15)
- QDPR (quinoid dihydropteridine reductase)
- TXNDC11 (thioredoxin domain containing 11)
- ITGA6 (integrin subunit alpha 6)
- HDAC2 (histone deacetylase 2)
- SMARCA2 (SWI/SNF related BAF chromatin remodeling complex subunit ATPase 2)
- RPRD1A (regulation of nuclear pre-mRNA domain containing 1A)
- AFF1 (ALF transcription elongation factor 1)
- RAB33B (RAB33B, member RAS oncogene family)
- VPS72 (vacuolar protein sorting 72 homolog)
- MAP3K4 (mitogen-activated protein kinase kinase kinase 4)
- GYPC (glycophorin C (Gerbich blood group))
- KCTD7 (potassium channel tetramerization domain containing 7)
- MACROH2A2 (macroH2A.2 histone)
- GLIPR2 (GLI pathogenesis related 2)
- PCDH1 (protocadherin 1)
- CLDN5 (claudin 5)
- PRKCI (protein kinase C iota)
- ZBTB45 (zinc finger and BTB domain containing 45)
- ZSWIM5 (zinc finger SWIM-type containing 5)
- PLS3 (plastin 3)
- MIX23 (mitochondrial matrix import factor 23)
- RBM10 (RNA binding motif protein 10)
- WBP11 (WW domain binding protein 11)
- STN1 (STN1 subunit of CST complex)
- UGGT1 (UDP-glucose glycoprotein glucosyltransferase 1)
- BTF3L4 (basic transcription factor 3 like 4)
- TSPO (translocator protein)
- ARMCX3 (armadillo repeat containing X-linked 3)
- NKTR (natural killer cell triggering receptor)
- GPR135 (G protein-coupled receptor 135)
- TPPP3 (tubulin polymerization promoting protein family member 3)
- CD4 (CD4 molecule)
- RGL3 (ral guanine nucleotide dissociation stimulator like 3)
- KCNMB4 (potassium calcium-activated channel subfamily M regulatory beta subunit 4)
- FAM149B1 (family with sequence similarity 149 member B1)
- OPA1 (OPA1 mitochondrial dynamin like GTPase)
- BCAS1 (brain enriched myelin associated protein 1)
- RNF146 (ring finger protein 146)
- SPECC1L (sperm antigen with calponin homology and coiled-coil domains 1 like)
- MARS2 (methionyl-tRNA synthetase 2, mitochondrial)
- PRKAB1 (protein kinase AMP-activated non-catalytic subunit beta 1)
- LYRM1 (LYR motif containing 1)
- MEPCE (methylphosphate capping enzyme)
- MOAP1 (modulator of apoptosis 1)
- VRK2 (VRK serine/threonine kinase 2)
- CASTOR2 (cytosolic arginine sensor for mTORC1 subunit 2)
- UTP3 (UTP3 small subunit processome component)

Study: PMC12486367
